# Degradation of the extracellular matrix

Organism: Homo sapiens
Source: Harmonizome dataset Reactome Pathways 2024
Set type: pathway
Association: protein-pathway associations from curated pathways
Measurement: association by literature curation

Genes (140):
A2M, ACAN, ADAM10, ADAM15, ADAM17, ADAM8, ADAM9, ADAMTS1, ADAMTS16, ADAMTS18, ADAMTS4, ADAMTS5, ADAMTS8, ADAMTS9, BCAN, BMP1, BSG, CAPN1, CAPN10, CAPN11, CAPN12, CAPN13, CAPN14, CAPN15, CAPN2,
CAPN3, CAPN5, CAPN6, CAPN7, CAPN8, CAPN9, CAPNS1, CAPNS2, CASP3, CAST, CD44, CDH1, CMA1, COL10A1, COL11A1, COL11A2, COL12A1, COL13A1, COL14A1, COL15A1, COL16A1, COL17A1, COL18A1, COL19A1, COL1A1,
COL1A2, COL23A1, COL25A1, COL26A1, COL2A1, COL3A1, COL4A1, COL4A2, COL4A3, COL4A4, COL4A5, COL4A6, COL5A1, COL5A2, COL5A3, COL6A1, COL6A2, COL6A3, COL6A5, COL6A6, COL7A1, COL8A1, COL8A2, COL9A1, COL9A2,
COL9A3, CTRB1, CTRB2, CTSB, CTSD, CTSG, CTSK, CTSL, CTSS, CTSV, DCN, ELANE, ELN, FBN1, FBN2, FBN3, FN1, FURIN, HSPG2, HTRA1, KLK2, KLK7, KLKB1, LAMA3, LAMA5,
LAMB1, LAMB3, LAMC1, LAMC2, MMP1, MMP10, MMP11, MMP12, MMP13, MMP14, MMP15, MMP16, MMP17, MMP19, MMP2, MMP20, MMP24, MMP25, MMP3, MMP7, MMP8, MMP9, NCSTN, NID1, OPTC,
PHYKPL, PLG, PRSS1, PRSS2, PSEN1, SCUBE1, SCUBE3, SPOCK3, SPP1, TIMP1, TIMP2, TLL1, TLL2, TMPRSS6, TPSAB1

Link: https://reactome.org/PathwayBrowser/#/R-HSA-1474228
